Organism: Saccharomyces cerevisiae S288C
Source: Alliance of Genome Resources disease annotations
Evidence codes: IEA electronic annotation

Associated genes (1):
- QCR7 (ubiquinol--cytochrome-c reductase subunit 7): implicated via orthology, IEA based on UQCRB (Hsa)

Disease: mitochondrial complex III deficiency nuclear type 3
A mitochondrial complex III deficiency that has material basis in homozygous mutation in the UQCRB gene on chromosome 8q22.
Identifier: DOID:0080112
Synonyms: MC3DN3
Parent terms: is a mitochondrial complex III deficiency
